Nitric Oxide Effects on beta-Cell
Homo sapiens, Enrichr library Elsevier Pathway Collection

Set type: genes taking part in a curated pathway
Resource: http://www.transgene.ru/disease-pathways/

Genes (26):
INS ACO2 EDEM1 IFNG MAP3K5 MAPK14 PPP1R15A STAT1 EIF2S1 NOS2 TRAF2 IL1B IFNGR1 EDEM2 ABCC8 PPP1CC DDIT3 IL1R1 ATP2A2 ATF4 ERN1 XBP1 HSPA1A PDX1 BCL2
KCNJ11
